GO term: endoplasmic reticulum-Golgi intermediate compartment
Species: Sus scrofa
Database: Gene Ontology annotations
Description: A complex system of membrane-bounded compartments located between endoplasmic reticulum (ER) and the Golgi complex, with a distinctive membrane protein composition; involved in ER-to-Golgi and Golgi-to-ER transport.
Identifier: GO:0005793
Synonyms: EGTC; endoplasmic reticulum-Golgi transport container; ER-Golgi intermediate compartment; ER-Golgi transport container; ERGIC; pre-Golgi intermediate compartment
Parent terms: is a intracellular membrane-bounded organelle; part of cytoplasm
Child terms with annotated genes: endoplasmic reticulum-Golgi intermediate compartment membrane (25); TRAPPI protein complex (1)
Aspect: cellular component
Evidence codes: IBA biological aspect of ancestor; IEA electronic annotation; ISS sequence or structural similarity

Genes annotated directly (3):
- COPB1 (COPI coat complex subunit beta 1): located in, ISS; IEA
- TRAPPC12 (trafficking protein particle complex subunit 12): colocalizes with, IEA | located in, IEA
- TRAPPC2 (trafficking protein particle complex subunit 2): located in, IEA; ISS

Genes annotated directly: is active in, IBA (14):
LMAN2L, TMED7, NUCB1, COPG2, TMED4, MGAT4B, MGAT4A, TMED11, NUCB2, GOLGB1, TMED6, COPG1, LOC100524609, A0A287AK40

Genes annotated directly: located in, IEA (28):
- AZIN2 (antizyme inhibitor 2)
- CA4 (carbonic anhydrase 4)
- CLN8 (CLN8 transmembrane ER and ERGIC protein)
- ECPAS (Ecm29 proteasome adaptor and scaffold)
- ERGIC1 (endoplasmic reticulum-golgi intermediate compartment 1)
- FN1 (fibronectin 1)
- GBF1 (golgi brefeldin A resistant guanine nucleotide exchange factor 1)
- HMGB1 (high mobility group box 1)
- HSPA5 (heat shock protein family A (Hsp70) member 5)
- INPP5B (inositol polyphosphate-5-phosphatase B)
- KDELR1 (KDEL endoplasmic reticulum protein retention receptor 1)
- MAN1A1 (mannosidase alpha class 1A member 1)
- MPPE1 (metallophosphoesterase 1)
- NAT8 (N-acetyltransferase 8 (putative))
- P4HB (prolyl 4-hydroxylase subunit beta)
- PROM1 (prominin 1)
- RAB37 (RAB37, member RAS oncogene family)
- RGMB (repulsive guidance molecule BMP co-receptor b)
- SCYL1 (SCY1 like pseudokinase 1)
- SERPINH1 (serpin family H member 1)
- SMO (smoothened, frizzled class receptor)
- STK17B (serine/threonine kinase 17b)
- STX17 (syntaxin 17)
- SURF4 (surfeit 4)
- TRIP11 (thyroid hormone receptor interactor 11)
- VMA22 (vacuolar ATPase assembly factor VMA22)
- YIF1B (Yip1 interacting factor homolog B, membrane trafficking protein)
- YIPF7 (Yip1 domain family member 7)

Genes annotated directly: is active in, IBA | located in, IEA (13):
ERP44, LMAN1, LMAN1L, LMAN2, LRPAP1, MGAT4D, TMED1, TMED10, TMED2, TMED3, TMED5, TMED9, YIF1A

Further genes annotated to more specific terms (13):
- ERGIC2 (ERGIC and golgi 2)
- ERGIC3 (ERGIC and golgi 3)
- LAMP5 (lysosomal associated membrane protein family member 5)
- PLPP3 (phospholipid phosphatase 3)
- RAB43 (RAB43, member RAS oncogene family)
- SEC22B (SEC22 homolog B, vesicle trafficking protein)
- SPPL3 (signal peptide peptidase like 3)
- STING1 (stimulator of interferon response cGAMP interactor 1)
- STX5 (syntaxin 5)
- TRAPPC5 (trafficking protein particle complex subunit 5)
- VMA12 (vacuolar ATPase assembly factor VMA12)
- VMA21 (vacuolar ATPase assembly factor VMA21)
- WHAMM (WASP homolog associated with actin, golgi membranes and microtubules)
